anterior-projecting DN3 neuron
Drosophila melanogaster, Alliance of Genome Resources curated wild-type expression

DN3 neuron that projects to the anterior brain, remaining ipsilateral (Sun et al., 2022; Reinhard et al., 2024). There are approximately 6 of these neurons per hemisphere, with larger somas than the s-CPDN3 neurons (Reinhard et al., 2024). They express allatostatin C (AstC) (Sun et al., 2022).

Identifier: FBbt:00059242
Synonyms: APDN3
Parent terms: is a allatostatin C DN3 neuron; is a large DN3 neuron

Genes expressed here (1):
- VGlut (Vesicular glutamate transporter): (adult stage, in situ reporter) PMID:35525241
